# positive regulation of lipase activity

Organism: Mus musculus
Source: miEAA, miRPathDB GO Biological process mature

microRNAs (6):
mmu-miR-125b-2-3p mmu-miR-148a-3p mmu-miR-148b-3p mmu-miR-152-3p mmu-miR-1960 mmu-miR-201-5p
